Organism: Mus musculus
Source: Mouse Genome Informatics, Mammalian Phenotype annotations of single-gene genotypes

Genes whose perturbation gives this phenotype (2):
- Nr2f2 (nuclear receptor subfamily 2, group F, member 2): Nr2f2<tm1Tsa>/Nr2f2<tm1Tsa> PMID:10215630
- Hacd2 (3-hydroxyacyl-CoA dehydratase 2): Hacd2<tm1b(EUCOMM)Hmgu>/Hacd2<tm1b(EUCOMM)Hmgu> PMID:36693621

Phenotype: abnormal posterior cardinal vein morphology
any structural anomaly of the two paired veins draining the caudal part of the body
Identifier: MP:0004785
Parent terms: is a abnormal cardinal vein morphology
